Organism: Homo sapiens
Source: Harmonizome dataset Pathway Commons Protein-Protein Interactions
Set type: interacting protein
Association: protein-protein associations from low-throughput or high-throughput protein-protein interaction data
Measurement: association by data aggregation

Genes (17):
- ACTB (actin beta)
- ALOX5AP (arachidonate 5-lipoxygenase activating protein)
- APP (amyloid beta precursor protein)
- CAMK2A (calcium/calmodulin dependent protein kinase II alpha)
- CAMK2G (calcium/calmodulin dependent protein kinase II gamma)
- COTL1 (coactosin like F-actin binding protein 1)
- DICER1 (dicer 1, ribonuclease III)
- FGR (FGR proto-oncogene, Src family tyrosine kinase)
- GRB2 (growth factor receptor bound protein 2)
- HCK (HCK proto-oncogene, Src family tyrosine kinase)
- LTC4S (leukotriene C4 synthase)
- MAPK1 (mitogen-activated protein kinase 1)
- MAPKAPK2 (MAPK activated protein kinase 2)
- PIK3R1 (phosphoinositide-3-kinase regulatory subunit 1)
- PRKACA (protein kinase cAMP-activated catalytic subunit alpha)
- TGFBRAP1 (transforming growth factor beta receptor associated protein 1)
- YES1 (YES proto-oncogene 1, Src family tyrosine kinase)

Gene list: ALOX5
arachidonate 5-lipoxygenase. This gene encodes a member of the lipoxygenase gene family and plays a dual role in the synthesis of leukotrienes from arachidonic acid. The encoded protein, which is expressed specifically in bone marrow-derived cells, catalyzes the conversion of arachidonic acid to 5(S)-hydroperoxy-6-trans-8,11,14-cis-eicosatetraenoic acid, and further to the allylic epoxide 5(S)-trans-7,9-trans-11,14-cis-eicosatetrenoic acid (leukotriene A4). Leukotrienes are important mediators of a number of inflammatory and allergic conditions. Mutations in the promoter region of this gene lead to a diminished response to antileukotriene drugs used in the treatment of asthma and may also be associated with atherosclerosis and several cancers. Alternatively spliced transcript variants encoding different isoforms have been found for this gene. [provided by RefSeq, Jan 2012] (NCBI Entrez Gene Database, 240)
Link: http://www.ncbi.nlm.nih.gov/gene/240
